Organism: Homo sapiens
Source: ChEA3 tissue library, fibroblast
Content: genes co-expressed with the factor in samples of this tissue

Co-expressed genes (300):
TBL1XR1, CSNK1A1, EIF2S3, CAPZA1, PPP1CB, SAR1A, TMEM41B, AP002962.1, SACK1F, CHP1, STRN3, C6orf62, TMEM33, PRSS40A, DPYSL2, SRSF6, CACUL1, LSM12, PIP4K2A, MIER1, DCUN1D4, RP11-175P13.3, TSPYL1, FUT6, PCDH11X,
TOR1AIP2, THUMPD1, EYA3, RBMS3, DMBT1L1, PTEN, RP11-111F16.2, TRA2A, RAP2B, BICC1, PIWIL3, APOC1P1, RP11-9D8.1, AXL, MORF4L1, CIROZ, CTTN, AEBP2, PTPN7, ZDHHC8BP, SEC14L4, TLK1, NR1I3, MARCKS, RP11-362F19.2,
RPL7P50, FMO5, MDS2, ZNF662, GGT6, SKIL, ARHGAP15, EEF1GP1, ALOX12P2, RP11-288E14.2, EEF1A1P2, ETNK1, ATCAY, B3GAT1, DGKB, PSME2P2, AGXT, RPS16P9, ZNG1A, STRC, SLC30A2, PTCHD1, RP5-1000K24.2, DNAJC3, IYD,
FNIP1, MTPAP, URGCP-MRPS24, THRAP3, LCLAT1, PDXDC2P, TRAPPC2, TMPRSS13, NDUFV2P1, PTBP2, SPCS2P4, PDS5B, PAFAH1B2, UBE4A, NLRP12, SET, LAMB4, CYP51A1, DCUN1D1, LYL1, WDR93, N4BP2L2, SFTPB, SEC22B, CTD-2501B8.1,
PDE6A, ESR2, SGSM1, CFAP97D1, NANOGP1, RP11-64K7.1, CYP46A1, EIF4EP2, RPL15, PCDHGA8, NBPF17P, TMEM209, RPL21P127, ARHGAP8, RSPH10B, EML4, ANKRD45, IAH1, CFAP107, SLC25A5P1, CNOT9, CRIPTO3, KCNC2, ARID5B, NOS2P3,
PRPF39, RP11-583F2.1, AC067945.3, SDR42E1, ZNF826P, CLEC4C, TMEM170A, RSPH10B2, ARF6, MDM4, SPATA6L, DNAJC16, WNT9B, AC144530.1, MOB1A, MRPL42, SIGLEC8, SMU1, LILRB5, ANKLE1, SLIRP-OT1, HSP90AA6P, PPP6R3, KCTD6, ZNF121,
SNX5P1, ZNF681, SLC22A11, NUDT19, RP11-85G20.2, CLEC7A, ADGRG2, RP11-234B24.6, GTF2E1, ANKRD30BP2, EEF1A1P25, RP11-536C10.3, MAPK1IP1L, RWDD2B, SLC15A2, RGS13, POTEH, LDHB, OR4A14P, SUGT1, RPL36AP15, AC006386.1, AC012005.1, LILRA6, SLC24A2,
SLC39A10, ZNF677, MKRN9P, IL23R, ERO1A, HSD17B7, YWHAQP5, ZNF253, PRDX3, RAB3D, TCF23, TTYH1, BICDL2, ATRX, CD300LG, CEACAM22P, TMEM67, CR1, TMEM105, TCAM1P, EIF3M, PNPO, AC156455.2, TAS2R4, RO60,
PCDHA10, RP11-484L7.2, GIPR, ZNF486, NAA25, TMIGD2, HNRNPH1, RNF125, PSMB4, AC079834.1, FDFT1, C4BPB, EIF4E, SLC7A9, RP3-449O17.1, RNF34, SIDT1, SH2D6, HLA-DQB1, AC110926.4, CFAP221, SERPINA10, RP11-611O2.3, CSNK2A2, MIOX,
ABHD18, SHPRH, ZNF442, CYP2B7P, GNG4, RP11-646I6.3, CTD-2568A17.1, RUNX1T1, RPL21P111, SLC14A2, RP11-307A17.2, TMEM263, PPP3CA, ACSM2A, SIGLEC10, ACER1, PPP2R5C, MYO5C, TRAPPC3L, PRRG4, EEF1A1P8, SYNE4, ZNF195, PAN3, MZB1,
SLC68A1, CCL22, IQCF3, CHST6, PAPOLG, ANKRD40, LILRB1, INO80D, RPL5P8, AK9, RAB33B, NOS1, MIDEAS, DCX, RPL3P9, RNF217, NPFFR2, BNC2, OCLN, DCP2, CTD-2547L16.3, PLA2G2D, MAST1, RPL21P129, RIMS2,
FAM153B, CELA2A, TRIM58, TOB1, VSIG10, CAGE1, C2orf68, ATP5F1C, TBC1D27P, ANKRD10, DOCK5, PHACTR2, SLCO5A1, SNRPEP2, AC018738.2, RERG, IARS2P1, RP11-74M13.4, ZNF708, RPL7P56, SHC1P2, RASSF6, SERINC5, OTUD6A, RNF223

Transcription factor: ZNF286A (zinc finger protein 286A)
